Organism: Danio rerio
Source: Alliance of Genome Resources disease annotations
Evidence codes: IEA electronic annotation

Associated genes (16):
- hook2 (hook microtubule tethering protein 2): implicated via orthology, IEA based on zyg-12 (Cel)
- lmna (lamin A): implicated via orthology, IEA based on LMNA (Hsa), Lmna (Mmu), lmn-1 (Cel)
- lemd1 (LEM domain containing 1): implicated via orthology, IEA based on emr-1 (Cel)
- lemd3 (LEM domain containing 3): implicated via orthology, IEA based on lem-2 (Cel)
- hook3 (hook microtubule tethering protein 3): implicated via orthology, IEA based on zyg-12 (Cel)
- syne1a (spectrin repeat containing, nuclear envelope 1a): implicated via orthology, IEA based on Msp300 (Dme), anc-1 (Cel)
- tmpob (thymopoietin b): implicated via orthology, IEA based on emr-1 (Cel)
- lmnl3 (lamin L3): implicated via orthology, IEA based on lmn-1 (Cel)
- lmnb1 (lamin B1): implicated via orthology, IEA based on lmn-1 (Cel)
- syne2b (spectrin repeat containing, nuclear envelope 2b): implicated via orthology, IEA based on anc-1 (Cel)
- zmpste24 (zinc metallopeptidase, STE24 homolog): implicated via orthology, IEA based on Zmpste24 (Mmu)
- lmnb2 (lamin B2): implicated via orthology, IEA based on lmn-1 (Cel)
- hook1 (hook microtubule tethering protein 1): implicated via orthology, IEA based on zyg-12 (Cel)
- emd (emerin): implicated via orthology, IEA based on EMD (Hsa), emr-1 (Cel)
- syne1b (spectrin repeat containing, nuclear envelope 1b): implicated via orthology, IEA based on Msp300 (Dme), anc-1 (Cel)
- syne2a (spectrin repeat containing, nuclear envelope 2a): implicated via orthology, IEA based on Msp300 (Dme), anc-1 (Cel)

Further genes annotated to more specific terms (16):
myh7l, myh7, myhz1.1l, smyhc1, myhb, myhz1.2, myh6, smyhc2, tmem43, smyhc3, myhz2, fhl1a, myhz1.1, fhl1b, myhz1.3, myhc4

Disease: Emery-Dreifuss muscular dystrophy
A muscular dystrophy that chiefly affects muscles used for movement (skeletal) and heart (cardiac) muscle.
Identifier: DOID:11726
Synonyms: benign scapuloperoneal muscular dystrophy with cardiomyopathy; benign scapuloperoneal muscular dystrophy with early contractures; EDMD; Emery Dreifuss syndrome; Emery-Dreifuss type muscular dystrophy; humeroperoneal neuromuscular disease
Parent terms: is a muscular dystrophy
Child terms with annotated genes: scapuloperoneal myopathy (15); X-linked Emery-Dreifuss muscular dystrophy 1 (1); autosomal dominant Emery-Dreifuss muscular dystrophy 4 (2); autosomal dominant Emery-Dreifuss muscular dystrophy 5 (2); X-linked Emery-Dreifuss muscular dystrophy 6 (2); autosomal dominant Emery-Dreifuss muscular dystrophy 7 (1); Autosomal Emery-Dreifuss Muscular Dystrophy (4)
